Organism: Homo sapiens
Source: CellMarker 2.0
Tissue: Spleen
Condition: normal

Marker genes (6):
- IL7R (interleukin 7 receptor): experiment (PMID 32351704)
- TNFRSF4 (TNF receptor superfamily member 4): experiment (PMID 32351704)
- TIMP1 (TIMP metallopeptidase inhibitor 1): experiment (PMID 32351704)
- LTB (lymphotoxin beta): experiment (PMID 32351704)
- CD52 (CD52 molecule): experiment (PMID 32351704)
- AQP3 (aquaporin 3 (Gill blood group)): experiment (PMID 32351704)

Cell type: Effector memory T cell, Spleen
Cell Ontology: CL:0000813
Papers: Single-cell RNA sequencing reveals the heterogeneity of liver-resident immune cells in human. Cell discovery 2020 (PMID 32351704)
